fruit abscission
Arabidopsis thaliana, Gene Ontology annotations

The controlled shedding of a fruit.

Identifier: GO:0060867
Parent terms: is a abscission
Aspect: biological process
Evidence codes: IMP mutant phenotype

Genes annotated directly (1):
- AGL15 (AGAMOUS-like 15): involved in, IMP PMID:12226488
